GO0042719 mitochondrial intermembrane space protein transporter complex
Mus musculus, miEAA, miRWalk GO mature

microRNAs (1):
mmu-miR-124-3p
